Gene list: TG(22:1(13Z)/18:1(9Z)/22:5(7Z,10Z,13Z,16Z,19Z))
Species: Homo sapiens
Database: Harmonizome dataset HMDB Metabolites of Enzymes
Link: http://www.hmdb.ca/metabolites/HMDB51592
Set type: metabolite
Association: protein-metabolite associations by manual literature curation
Measurement: association by literature curation

Genes (34):
- APOA1 (apolipoprotein A1)
- APOA4 (apolipoprotein A4)
- APOA5 (apolipoprotein A5)
- APOB (apolipoprotein B)
- APOC3 (apolipoprotein C3)
- APOE (apolipoprotein E)
- CD36 (CD36 molecule (CD36 blood group))
- CEL (carboxyl ester lipase)
- CES1 (carboxylesterase 1)
- CETP (cholesteryl ester transfer protein)
- CPT1A (carnitine palmitoyltransferase 1A)
- CPT1B (carnitine palmitoyltransferase 1B)
- CPT2 (carnitine palmitoyltransferase 2)
- DGAT1 (diacylglycerol O-acyltransferase 1)
- DGAT2 (diacylglycerol O-acyltransferase 2)
- LIPA (lipase A, lysosomal acid type)
- LIPC (lipase C, hepatic type)
- LIPE (lipase E, hormone sensitive type)
- LIPF (lipase F, gastric type)
- LIPG (lipase G, endothelial type)
- LPL (lipoprotein lipase)
- MGLL (monoglyceride lipase)
- MOGAT1 (monoacylglycerol O-acyltransferase 1)
- MOGAT2 (monoacylglycerol O-acyltransferase 2)
- MOGAT3 (monoacylglycerol O-acyltransferase 3)
- MTTP (microsomal triglyceride transfer protein)
- P4HB (prolyl 4-hydroxylase subunit beta)
- PLB1 (phospholipase B1)
- PNLIP (pancreatic lipase)
- PNLIPRP1 (pancreatic lipase related protein 1)
- PNLIPRP2 (pancreatic lipase related protein 2 (gene/pseudogene))
- PNPLA3 (patatin like domain 3, 1-acylglycerol-3-phosphate O-acyltransferase)
- PNPLA4 (patatin like domain 4, phospholipase and triacylglycerol lipase)
- SLC27A1 (solute carrier family 27 member 1)
